# ZNF100 (zinc finger protein 100)

Organism: Homo sapiens
Source: DoRothEA, low-confidence levels D and E
Confidence scale: A (highest, curated) to E (lowest, predicted from motifs or co-expression)

Confidence E, positive mode of regulation (97):
- G2E3 (G2/M-phase specific E3 ubiquitin protein ligase)
- FKTN (fukutin)
- RPP30 (ribonuclease P/MRP subunit p30)
- RNFT1 (ring finger protein, transmembrane 1)
- DHX57 (DExH-box helicase 57)
- DPY19L4 (dpy-19 like 4)
- CENPK (centromere protein K)
- SMARCAD1 (SNF2 related chromatin remodeling ATPase with DExD box 1)
- DCLRE1C (DNA cross-link repair 1C)
- CNEP1R1 (CTD nuclear envelope phosphatase 1 regulatory subunit 1)
- ZDHHC17 (zDHHC palmitoyltransferase 17)
- ALKBH8 (alkB homolog 8, tRNA methyltransferase)
- SLC25A46 (solute carrier family 25 member 46)
- SENP7 (SUMO specific peptidase 7)
- FANCD2 (FA complementation group D2)
- SLF1 (SMC5/6 complex localization factor 1)
- BROX (BRO1 domain and CAAX motif containing)
- CCDC88A (coiled-coil and HOOK domain protein 88A)
- ABHD18 (abhydrolase domain containing 18)
- ACAP2 (ArfGAP with coiled-coil, ankyrin repeat and PH domains 2)
- RCOR3 (REST corepressor 3)
- CEP57 (centrosomal protein 57)
- RBM26 (RNA binding motif protein 26)
- FBXO4 (F-box protein 4)
- ZNF43 (zinc finger protein 43)
- ZNF708 (zinc finger protein 708)
- CCDC39 (coiled-coil domain 39 molecular ruler complex subunit)
- GLCE (glucuronic acid epimerase)
- MED23 (mediator complex subunit 23)
- MRE11 (MRE11 double strand break repair nuclease)
- MTF2 (metal response element binding transcription factor 2)
- HMGXB4 (HMG-box containing 4)
- CDKAL1 (CDKAL1 threonylcarbamoyladenosine tRNA methylthiotransferase)
- GTPBP10 (GTP binding protein 10)
- PAN3 (poly(A) specific ribonuclease subunit PAN3)
- ALG10B (ALG10 alpha-1,2-glucosyltransferase B)
- STXBP3 (syntaxin binding protein 3)
- TBCEL (tubulin folding cofactor E like)
- ORC2 (origin recognition complex subunit 2)
- HAUS6 (HAUS augmin like complex subunit 6)
- DNAJB14 (DnaJ heat shock protein family (Hsp40) member B14)
- ZNF85 (zinc finger protein 85)
- ZMYM1 (zinc finger MYM-type containing 1)
- C4orf46 (chromosome 4 open reading frame 46)
- RELCH (RAB11 binding and LisH domain, coiled-coil and HEAT repeat containing)
- NUP107 (nucleoporin 107)
- ANAPC4 (anaphase promoting complex subunit 4)
- TOPBP1 (DNA topoisomerase II binding protein 1)
- WDR11 (WD repeat domain 11)
- ATAD5 (ATPase family AAA domain containing 5)
- LRRC40 (leucine rich repeat containing 40)
- NUP43 (nucleoporin 43)
- SHLD2 (shieldin complex subunit 2)
- ZNF430 (zinc finger protein 430)
- CDC40 (cell division cycle 40)
- RAD51AP1 (RAD51 associated protein 1)
- BRWD3 (bromodomain and WD repeat domain containing 3)
- MARCHF1 (membrane associated ring-CH-type finger 1)
- MTPAP (mitochondrial poly(A) polymerase)
- FAR1 (fatty acyl-CoA reductase 1)
- FANCM (FA complementation group M)
- PARP11 (poly(ADP-ribose) polymerase family member 11)
- ZNF107 (zinc finger protein 107)
- ZNF431 (zinc finger protein 431)
- ERMARD (ER membrane associated RNA degradation)
- ANGEL2 (angel homolog 2)
- RGS22 (regulator of G protein signaling 22)
- ELMOD2 (ELMO domain containing 2)
- USP33 (ubiquitin specific peptidase 33)
- TRDMT1 (tRNA aspartic acid methyltransferase 1)
- RFX7 (regulatory factor X7)
- MON2 (MON2 regulator of endosome-to-Golgi trafficking)
- KRABD5 (KRAB domain containing 5)
- ZNF224 (zinc finger protein 224)
- DENND6A (DENN domain containing 6A)
- ZNF736 (zinc finger protein 736)
- MIS18BP1 (MIS18 binding protein 1)
- SYNRG (synergin gamma)
- SLC35E3 (solute carrier family 35 member E3)
- KIN (Kin17 DNA and RNA binding protein)
- ZMYM6 (zinc finger MYM-type containing 6)
- ZNF300 (zinc finger protein 300)
- TENT2 (terminal nucleotidyltransferase 2)
- CEP170 (centrosomal protein 170)
- PPIP5K2 (diphosphoinositol pentakisphosphate kinase 2)
- NHLRC3 (NHL repeat containing 3)
- ZDHHC6 (zDHHC palmitoyltransferase 6)
- ZNF254 (zinc finger protein 254)
- LIN54 (lin-54 DREAM MuvB core complex component)
- TYW5 (tRNA-yW synthesizing protein 5)
- MYSM1 (Myb like, SWIRM and MPN domains 1)
- TMEM128 (transmembrane protein 128)
- CCNE2 (cyclin E2)
- ZNF675 (zinc finger protein 675)
- ZNF680 (zinc finger protein 680)
- SFT2D2 (SFT2 domain containing 2)
- MFSD8 (major facilitator superfamily domain containing 8)
